Gene set: pxk
Organism: Homo sapiens
Source: Harmonizome dataset GeneRIF Biological Term Annotations
Set type: biological term
Association: gene-biological term associations from literature-supported statements describing functions of genes
Measurement: association by literature curation
PX domain containing serine/threonine kinase. This gene encodes a phox (PX) domain-containing protein which may be involved in synaptic transmission and the ligand-induced internalization and degradation of epidermal growth factors. Variations in this gene may be associated with susceptibility to systemic lupus erythematosus (SLE). Alternative splicing results in multiple transcript variants. [provided by RefSeq, Jan 2014] (NCBI Entrez Gene Database, 54899)

Genes (5):
- EGFR (epidermal growth factor receptor)
- ITGAM (integrin subunit alpha M)
- JAZF1 (JAZF zinc finger 1)
- PHRF1 (PHD and ring finger domains 1)
- PXK (PX domain containing serine/threonine kinase like)
